Gene set: 11823860-SuppTable4
Species: Homo sapiens
Database: Harmonizome dataset GeneSigDB Published Gene Signatures
Study: PMID:11823860
Link: http://genesigdb.org/genesigdb/signaturedetail.jsp?signatureId=11823860-SuppTable4
Set type: PubMedID
Association: gene-PubMedID associations by PubMedID of publication reporting gene signature
Measurement: association by data aggregation

Genes (358):
TBC1D9, WWOX, KCTD6, NTN4, CAPN13, DDX39A, DIP2C, TSPAN8, CTSK, SSR1, NREP, IGFBP7, WT1, CCL2, TMEM86A, IGLL1, FBXL2, ARB2A, ANK3, NEO1, PTGR1, GALNT7, IDO1, RPS24, ANKRD50,
IGHG3, TNNT1, TRABD2A, CSNK1A1, ISG20, CCDC74B, S100A1, PSME4, SLC5A6, PHF20L1, NUFIP2, GREM1, TCF7, LRWD1, C1QTNF3, NME2, CYP4X1, UBE2Q2, MAST4, PIGT, SORD, SOX10, CDH11, MYLIP, SOD2,
ATAD3A, STK39, DOP1B, ACOX2, PRSS23, PUS1, SFRP2, RNF43, SDF2, TTC7A, EEF1D, ZDHHC17, DUSP13B, ZFHX3, USP54, KRT16, NQO1, MATN2, CYBB, LIMCH1, KLHDC9, XRN1, GPM6B, ZNF644, MCM4,
KLHL42, CEP57, INPP5J, SH3BP4, LRRC59, BEX4, CA12, TCTN1, ODF2L, RPS18, PRKD1, ABL2, CREB3L2, KRT10-AS1, RTCA, MTF2, NPTN, PALLD, PPT1, INPP4B, TRAF4, ATP8B1, TMEM50B, ROGDI, LRRC8D,
STXBP1, FAM50B, VGLL1, IL23A, LMO4, AHNAK, TMBIM6, LYAR, TASOR2, GLRX2, GBP1, GLT8D2, UQCRQ, BAIAP2L2, SEC13, P2RY10, CRYM, MPZL1, PDE8B, ZPR1, F8A1, CD19, ART3, COL3A1, AFF1,
DUSP4, TOX3, ASTN2, DCAF4, HEATR1, LASP1, NOLC1, TMEM167A, KLF9, IRF5, NUDT16L1, CDC42BPA, TPPP3, YBX1, PLK2, NIBAN2, TMEM139, BMPR2, LURAP1L, NEURL1B, F2RL1, APCDD1, PIERCE1, KCNN4, IGHM,
LRRC17, UCHL5, GALNT6, SAR1A, PARVA, MYC, WLS, IFITM1, EMP2, DNAJA4, RNF114, ITGB5, DCUN1D5, SNPH, AGAP2, PRDM6, USP22, MTMR2, INHBC, SPON1, APPL2, CRTAP, TENT5C, GEMIN4, CYS1,
RIGI, KDM2B, PRKG1, PRRX2, SERPINA6, LRIG3, ECI1, S1PR3, RAB11FIP3, GJA1, LAMP3, THEMIS2, WDR43, SFT2D2, VIM, RPL5, FCRL5, PACSIN3, RPL23A, SCAMP1, MIS18A, REEP1, SLC40A1, MEIS3, PDLIM3,
BRD8, HMGCS2, GOLM1, DKK3, SMOC2, SPDEF, CENPF, CFAP184, PUM3, GLI3, POU2AF1, ZNF395, SPARC, TSPYL4, MYBL1, MAP7D3, STARD10, SC5D, PLAT, COL4A1, BPI, REXO2, ATF4, PHLDB2, CHGA,
MAP3K1, CCDC82, SFXN5, JAGN1, POU2F2, LDOC1, PIM2, OGG1, RAB3B, REEP5, FMOD, PLA2G10, MEI1, DUSP6, RBM38, ETFB, DENND3, MID1IP1, GPRC5C, DRAP1, IGFBP2, SYNJ2BP, TICRR, ENC1, ATF3,
KIF9, TRAF3IP3, SULT1A2, MPDZ, NMB, UCHL3, PPP1CB, WDR74, EPHA4, GPC4, TRPM5, AKAP19, DNTTIP2, TMX4, IL4I1, KANK2, EPDR1, DNAJC2, SLC11A2, CAMK2N1, HSD11B2, TMEM98, LRRC8C, BOP1, PALMD,
COL23A1, HAGH, ARPC4, TRIP6, PDXK, CNGA1, DDX21, GATA3, FOXN2, EML4, ZBTB41, RRP1B, YWHAH, UNC119, RETSAT, NTN3, SERPINF1, VEZF1, TMEM45B, ACKR3, PLCXD1, MFSD2A, MICAL2, CTSF, VRTN,
LFNG, SLC26A10P, TYMP, SLC7A2, GPR180, CFAP45, BYSL, SLC9A2, PGBD5, NUAK1, ITGB6, CALB2, CD5, TSPAN15, SYNDIG1, E2F2, ZNF267, CLIC6, VPREB3, GOSR1, CPE, RRP1, DNALI1, CA2, UNC5B,
COQ5, VRK2, ITGBL1, SPAG5, P2RX5, CRACDL, RMND5B, HTRA1, MS4A1, SLC43A3, TFPI, TNFSF13B, SLC30A7, HEY1, GLIPR2, UBXN10, NME1, SEMA4D, FRMD6, CLEC11A, PIEZO2, IRX2, BLTP2, ANO1, PIP4K2A,
CXCR3, SERBP1, NRBF2, MATN3, PNMT, ADGRV1, KLHL2, ATR
